Organism: Saccharomyces cerevisiae S288C
Source: Gene Ontology annotations
Aspect: molecular function
Evidence codes: IBA biological aspect of ancestor; IEA electronic annotation; IMP mutant phenotype; RCA reviewed computational analysis

Genes annotated directly (1):
- THI6: enables, IMP PMID:7982968; IEA; IBA; RCA (part of thiamine biosynthetic process; occurs in cytosol; has input hydron; has input 4-amino-2-methyl-5-diphosphonatooxymethylpyrimidine(3-); has input 4-methyl-5-(2-phosphonatooxyethyl)thiazole(2-))

GO term: thiamine-phosphate diphosphorylase activity
Catalysis of the reaction: 4-amino-2-methyl-5-diphosphomethylpyrimidine + 4-methyl-5-(2-phosphoethyl)-thiazole + H+ = diphosphate + thiamine phosphate.
Identifier: GO:0004789
Synonyms: thiamin-phosphate diphosphorylase activity; thiamin-phosphate pyrophosphorylase activity; thiamine-phosphate pyrophosphorylase activity
Parent terms: is a transferase activity, transferring alkyl or aryl (other than methyl) groups
